Organism: Homo sapiens
Source: Harmonizome dataset GeneRIF Biological Term Annotations
Set type: biological term
Association: gene-biological term associations from literature-supported statements describing functions of genes
Measurement: association by literature curation

Genes (149):
TMBIM6, TGFBR2, MYCN, PRKG1, ADRB2, ABCC1, FXYD3, ERBB2, P2RX1, CACNA1S, ALCAM, RPGR, ICMT, F2, GBA1, ASPM, GHITM, ABL1, FXYD1, CNGB1, TRAF3, TMBIM1, GART, ITGB3, SCARB1,
ANK2, JAG1, GUCY2D, SFTPC, OCLN, PKP4, APOE, C8A, SLC6A4, SS18, NOTCH1, MKI67, KCNA3, KCNMA1, TNFSF18, TLR4, INSIG1, TLR8, JAG2, TRD, IFNAR2, ZEB1, IGL, ITGAV, RNASE2,
SLC9A1, NFE2L2, CXCR5, ITGA2B, PRKAA2, FABP6, EGFR, CHI3L1, FPR1, B2M, CFTR, HBB, ATL1, SP110, ATP6V0A2, SCTR, KIR3DL1, PTEN, SCN4A, P2RX2, CD3D, FXYD2, CXCR4, SPARC, TMBIM4,
SLC23A2, CANX, TLR7, FOLH1, ITGAM, ANO1, ADRA2A, SOD1, ABCB1, CLDN3, PMEL, FAIM2, VWA2, KITLG, TRA, DDIT4, PPP1R12A, SNCA, BEST1, SCARB2, HSPD1, DYNLL1, SCN5A, RET, IGH,
EIF5B, ITGB2, ADAMTS13, SLC26A6, TRG, PROM2, OXA1L, MTNR1B, GJA5, BAX, CLEC4M, HMOX1, SS18L1, SCN10A, RNASE3, VEGFA, TNFSF13B, CHRM1, MTOR, MUC2, PLA2G6, SLC10A1, PRNP, ARVCF, GRINA,
SLC26A7, AGR2, MLANA, XIST, APP, GLB1, RPGRIP1, EDN1, CACNA1C, APOA1, CFL1, ADAR, TCF3, CLDN5, NPY4R, RDH11, KCNT2, PRKAA1, RAD50, TTN, PLA2G1B, CASR, SLC4A1, ABCG2

Gene list: segments
